# TG(18:1(11Z)/20:4(8Z,11Z,14Z,17Z)/18:3(9Z,12Z,15Z))

Organism: Homo sapiens
Source: Harmonizome dataset HMDB Metabolites of Enzymes
Set type: metabolite
Association: protein-metabolite associations by manual literature curation
Measurement: association by literature curation

Genes (34):
- APOA1 (apolipoprotein A1)
- APOA4 (apolipoprotein A4)
- APOA5 (apolipoprotein A5)
- APOB (apolipoprotein B)
- APOC3 (apolipoprotein C3)
- APOE (apolipoprotein E)
- CD36 (CD36 molecule (CD36 blood group))
- CEL (carboxyl ester lipase)
- CES1 (carboxylesterase 1)
- CETP (cholesteryl ester transfer protein)
- CPT1A (carnitine palmitoyltransferase 1A)
- CPT1B (carnitine palmitoyltransferase 1B)
- CPT2 (carnitine palmitoyltransferase 2)
- DGAT1 (diacylglycerol O-acyltransferase 1)
- DGAT2 (diacylglycerol O-acyltransferase 2)
- LIPA (lipase A, lysosomal acid type)
- LIPC (lipase C, hepatic type)
- LIPE (lipase E, hormone sensitive type)
- LIPF (lipase F, gastric type)
- LIPG (lipase G, endothelial type)
- LPL (lipoprotein lipase)
- MGLL (monoglyceride lipase)
- MOGAT1 (monoacylglycerol O-acyltransferase 1)
- MOGAT2 (monoacylglycerol O-acyltransferase 2)
- MOGAT3 (monoacylglycerol O-acyltransferase 3)
- MTTP (microsomal triglyceride transfer protein)
- P4HB (prolyl 4-hydroxylase subunit beta)
- PLB1 (phospholipase B1)
- PNLIP (pancreatic lipase)
- PNLIPRP1 (pancreatic lipase related protein 1)
- PNLIPRP2 (pancreatic lipase related protein 2 (gene/pseudogene))
- PNPLA3 (patatin like domain 3, 1-acylglycerol-3-phosphate O-acyltransferase)
- PNPLA4 (patatin like domain 4, phospholipase and triacylglycerol lipase)
- SLC27A1 (solute carrier family 27 member 1)

Link: http://www.hmdb.ca/metabolites/HMDB49611
